Human papillomavirus type 32 early protein (gene: E7)
Homo sapiens, Enrichr library Virus-Host PPI P-HIPSTer 2020

Set type: human proteins that interact, or are predicted to interact, with a virus or viral protein
Resource: http://phipster.org/

Genes (39):
ARHGEF4, ATM, B2M, BRCA1, CCNB1, CD8A, DPPA5, EGFR, ELAVL1, ESR1, EZR, FN1, GRB2, GSTP1, HNRNPK, ITGA4, MSN, PCBP1, PCBP2, PFAS, RAD23B, RB1, RBL1, RBL2, SMAD3,
SQSTM1, SRC, STAT1, STAT3, SUMO1, SUMO2, TARS1, TP53, TRIM28, TXN, UBC, UBD, VARS1, VCAM1
